Congenital Dysfibrinogenemia
Homo sapiens, Rat Genome Database disease ontology annotations

A hereditary, usually autosomal dominant disorder that affects the quality of circulating FIBRINOGEN. About half of patients are asymptomatic, and half have an increased tendency for bleeding, THROMBOSIS, or both.

Identifier: DOID:9003464
Synonyms: FAMILIAL DYSFIBRINOGENEMIA
Parent terms: is a congenital afibrinogenemia
Evidence codes: EXP inferred from experiment; IAGP association of genotype and phenotype

Genes annotated directly (3):
- FGB (fibrinogen beta chain): EXP from CTD; IAGP from OMIM; IAGP PMID:12511408; 4 more
- FGA (fibrinogen alpha chain): EXP from CTD; IAGP from OMIM; IAGP from ClinVar PMID:10825402; 4 more
- FGG (fibrinogen gamma chain): EXP from CTD; IAGP from OMIM; IAGP from ClinVar PMID:10870810; 13 more
